mmu-miR-292-3p
Mus musculus, RegNetwork

Targets (323):
Adam23, Adgrl2, Adissp, Ago1, Ahnak, AI987944, Ankrd13d, Ap4e1, Apoa4, Arhgap24, Arhgap26, Arhgef12, Arhgef28, Arhgef5, Arid4a, Arid4b, Arih1, Ark2n, Arl4c, Arvcf, Ash1l, Atp1b1, Atp6v0d2, Atp6v1a, Atxn10,
AW146154, BC018507, BC057079, Bcar3, Bcl11b, Bcor, Bend7, Bicd2, Bnip2, Bola3, Bpifa3, Brd7, Btbd10, Btbd7, C1galt1, C80913, C87436, Cacnb3, Cadm1, Capn13, Cbx5, Ccdc14, Ccdc60, Ccdc91, Ccng2,
Ccnt2, Cd274, Celf2, Cemip2, Cep152, Cep63, Chst2, Clhc1, Clock, Cnga2, Cobl, Coro7, Creb1, Crispld1, Csmd1, Csnk1g1, Cspg5, Ctdspl2, Ctsf, Cxcr4, Dazap2, Dcun1d3, Ddx25, Ddx3x, Ddx46,
Defb1, Defb42, Dkk1, Dll1, Dmrtc1c1, Dnajb5, Dnajc25, Dpysl5, Dusp6, Dynlt2b, Dyrk4, Eda, Eeig1, Efnb3, Egr2, Egr3, Eif3f, Eif4h, Eif5a2, Eif5b, Elac1, Elovl3, Epb41l5, Epc1, Epha5,
Epha7, Esrp1, Faah, Fam120c, Fam168a, Fam229b, Fam53c, Fam98a, Fancl, Fat2, Fbln1, Fbxo21, Fbxo46, Fbxo9, Fgd1, Fmr1, Foxj3, Furin, Fut1, Gas2, Gata6, Gigyf1, Glg1, Gm9934, Gnb5,
Gpc5, Gpr6, Gprasp1, Gpt, Gpx6, Hebp1, Hexa, Hif1an, Hlx, Hoxd10, Hp1bp3, Icam2, Igf1, Igsf1, Igsf10, Igsf9, Il24, Il25, Inpp1, Ints3, Irf1, Itprid2, Kat6a, Kcnd2, Kcnq2,
Kctd1, Kdm1b, Kdm3b, Kif3b, Kmt2a, Kremen1, L3mbtl3, Lats2, Lbp, Lima1, Limk2, Lin52, Lmo4, Lrrc4c, Lrrtm2, Mal2, Marchf6, Mark2, Mat2b, Mbnl1, Mboat2, Mef2a, Mkrn1, Mllt3, Mmd,
Mob1b, Mtf1, Mtmr4, Mtrr, Myl6b, Mylk, Myoz2, Myrf, Myzap, Nanos1, Nbea, Nedd4l, Nipal1, Nol4l, Nr1h2, Nr2f2, Nr4a2, Nrep, Nt5dc2, Numbl, Odz2, Oga, Opcml, Pafah1b1, Pafah1b2,
Papolg, Pcyt1b, Pdcd1, Pdgfd, Phf1, Phf12, Plagl2, Plcb3, Pnpla8, Ppargc1a, Ppp1cc, Ppp1r9a, Ppp2r2a, Prickle3, Prss44, Psg27, Psg28, Psma8, Pten, Ptgfrn, Ptp4a2, Ptpn1, Ptprd, Ptprg, Qdpr,
Qki, Rab13, Rab32, Rab5b, Rapgef2, Rbl2, Rbm33, Rc3h2, Rft1, Rlim, Rnf121, Rnf215, Rprd2, Rps3, Rrm2, Rspo3, Rtn2, Rtn4, Ryk, S1pr1, Scml2, Sec11a, Selenoi, Sema4g, Sertad2,
Sfpq, Shisa2, Sike1, Sin3a, Sip1, Skida1, Slc22a4, Slc29a2, Slc44a5, Slc4a4, Slc6a15, Sncb, Sostdc1, Sp1, Spcs2, Spin4, Spon2, Srpk2, St13, St8sia2, Suv39h1, Syncrip, Syne1, Sys1, Syvn1,
Tab2, Tada2a, Tapt1, Tasp1, Tbc1d10b, Tceal8, Thbs1, Thsd7b, Tm9sf3, Tmem216, Tmsb10, Tnfrsf21, Tnrc6b, Tnrc6c, Tox3, Tpp2, Trappc8, Trim7, Tspan5, Tsr2, Tubb5, Ube2z, Ube3c, Ubr5, Uevld,
Ufc1, Ugp2, Usp13, Usp28, Usp3, Vps26a, Wac, Wdr59, Wif1, Wnk3, Xrn1, Zbtb18, Zbtb4, Zbtb41, Zbtb7a, Zcchc2, Zeb2os, Zfhx4, Zfp148, Zfp367, Zfp385a, Zfp866, Zfp91
